Organism: Danio rerio
Source: Gene Ontology annotations
Aspect: molecular function
Evidence codes: IEA electronic annotation

Genes annotated directly (1):
- fasn (fatty acid synthase): enables, IEA

GO term: phosphopantetheine binding
Binding to phosphopantetheine, the vitamin pantetheine 4'-(dihydrogen phosphate).
Identifier: GO:0031177
Parent terms: is a vitamin binding; is a anion binding; is a modified amino acid binding; is a sulfur compound binding
